GO term: asparagine synthase (glutamine-hydrolyzing) activity
Species: Pseudomonas aeruginosa PAO1
Database: Gene Ontology annotations
Description: Catalysis of the reaction: ATP + L-aspartate + L-glutamine = AMP + diphosphate + L-asparagine + L-glutamate.
Identifier: GO:0004066
Parent terms: is a carbon-nitrogen ligase activity, with glutamine as amido-N-donor
Aspect: molecular function
Evidence codes: IEA electronic annotation

Genes annotated directly: enables, IEA (4):
PA1214, PA2084, PA3459, phzH
